Organism: Mus musculus
Source: Enrichr library MGI Mammalian Phenotype 2017
Set type: genes associated with a phenotype

Genes (10):
- Apoe (apolipoprotein E)
- Il13ra1 (interleukin 13 receptor, alpha 1)
- Il17b (interleukin 17B)
- Irf1 (interferon regulatory factor 1)
- Lat (linker for activation of T cells)
- Mir155 (microRNA 155)
- Mmp9 (matrix metallopeptidase 9)
- Ndfip1 (Nedd4 family interacting protein 1)
- Polb (polymerase (DNA directed), beta)
- Ptpn13 (protein tyrosine phosphatase, non-receptor type 13)

Gene set: MP:0008090 increased T-helper 2 cell number
